Dendritic cells, Tonsil
Mus musculus, singleCellBase

Subtypes: Conventional dendritic cells; DC activation genes; CDC2; CDC1 genes; Progenitors or cDC development
Papers: Human in vivo-generated monocyte-derived dendritic cells and macrophages cross-present antigens through a vacuolar pathway
Tissue: Tonsil

Markers, PMID 29967419 (2):
HLA-DR Itgax

Markers, PMID 29967419 (6):
- Ccr7 (C-C motif chemokine receptor 7)
- Marcksl1 (MARCKS-like 1)
- IDO1.
- Cd83 (CD83 antigen)
- Ccl19 (C-C motif chemokine ligand 19)
- Lamp3 (lysosomal-associated membrane protein 3)

Markers, PMID 29967419 (3):
CD1C, CLEC10A., Fcer1a

Markers, PMID 29967419 (9):
- Apoe (apolipoprotein E)
- Cd14 (CD14 antigen)
- Cd163 (CD163 antigen)
- Ctsb (cathepsin B)
- Fcgr4 (Fc receptor, IgG, low affinity IV)
- Lgmn (legumain)
- MAFB.
- Marco (macrophage receptor with collagenous structure)
- S100a8 (S100 calcium binding protein A8 (calgranulin A))

Markers, PMID 29967419 (5):
C1orf54, Clec9a, IDO1., Irf8, Rab32

Markers, PMID 29967419 (5):
- Lst1 (leukocyte specific transcript 1)
- Ltb (lymphotoxin B)
- Runx3 (runt related transcription factor 3)
- CD164.
- Prdm16 (PR domain containing 16)

Markers, PMID 29967419 (5):
CDK1., Mki67, Pclaf, Stmn1, Top2a
